Organism: Homo sapiens
Source: Enrichr library Jensen COMPARTMENTS
Set type: proteins located in a subcellular compartment
Resource: http://compartments.jensenlab.org/

Genes (63):
- ACTB (actin beta)
- ACTG1 (actin gamma 1)
- ACTN1 (actinin alpha 1)
- ACTN2 (actinin alpha 2)
- ADCYAP1R1 (ADCYAP receptor type I)
- ARHGEF16 (Rho guanine nucleotide exchange factor 16)
- ATP2B2 (ATPase plasma membrane Ca2+ transporting 2)
- CALB1 (calbindin 1)
- CALB2 (calbindin 2)
- CALM1 (calmodulin 1)
- CALM2 (calmodulin 2)
- CALM3 (calmodulin 3)
- CASP6 (caspase 6)
- CDH23 (cadherin related 23)
- ENTPD1 (ectonucleoside triphosphate diphosphohydrolase 1)
- ENTPD2 (ectonucleoside triphosphate diphosphohydrolase 2)
- ENTPD8 (ectonucleoside triphosphate diphosphohydrolase 8)
- ESPN (espin)
- FCHSD1 (FCH and double SH3 domains 1)
- FCHSD2 (FCH and double SH3 domains 2)
- FGFR2 (fibroblast growth factor receptor 2)
- FOXI1 (forkhead box I1)
- KCNA3 (potassium voltage-gated channel subfamily A member 3)
- KCNB1 (potassium voltage-gated channel subfamily B member 1)
- KCNMA1 (potassium calcium-activated channel subfamily M alpha 1)
- KNCN (kinocilin)
- LCP1 (lymphocyte cytosolic protein 1)
- MACF1 (microtubule actin crosslinking factor 1)
- MAPKAPK2 (MAPK activated protein kinase 2)
- MYH9 (myosin heavy chain 9)
- MYO15A (myosin XVA)
- MYO1A (myosin IA)
- MYO1B (myosin IB)
- MYO1C (myosin IC)
- MYO1E (myosin IE)
- MYO1F (myosin IF)
- MYO1G (myosin IG)
- MYO1H (myosin IH)
- MYO6 (myosin VI)
- MYO7A (myosin VIIA)
- NHERF1 (NHERF family PDZ scaffold protein 1)
- NHERF2 (NHERF family PDZ scaffold protein 2)
- NPTXR (neuronal pentraxin receptor)
- OCM (oncomodulin)
- PCDH15 (protocadherin related 15)
- POLM (DNA polymerase mu)
- SCGB1D4 (secretoglobin family 1D member 4)
- SLC26A4 (solute carrier family 26 member 4)
- SLC26A5 (solute carrier family 26 member 5)
- SNX9 (sorting nexin 9)
- SPAG6 (sperm associated antigen 6)
- SPTAN1 (spectrin alpha, non-erythrocytic 1)
- SPTBN1 (spectrin beta, non-erythrocytic 1)
- SPTBN5 (spectrin beta, non-erythrocytic 5)
- SVIL (supervillin)
- SYBU (syntabulin)
- SYP (synaptophysin)
- TRPV4 (transient receptor potential cation channel subfamily V member 4)
- USH1C (USH1 protein network component harmonin)
- VAMP1 (vesicle associated membrane protein 1)
- XIRP1 (xin actin binding repeat containing 1)
- XIRP2 (xin actin binding repeat containing 2)
- YBX1 (Y-box binding protein 1)

Gene list: Cuticular plate
